Organism: Homo sapiens
Source: miEAA, NPInter mature

microRNAs (6):
hsa-miR-106a-3p hsa-miR-154-3p hsa-miR-300 hsa-miR-381-3p hsa-miR-4458 hsa-miR-4500

microRNA set: RP11-253E3.3
